# regulation of extent of cell growth (GO:0061387)

Organism: Caenorhabditis elegans
Source: WormEnrichr library GO Biological Process 2018
Set type: genes annotated to a Gene Ontology biological process

Genes (11):
- ceh-17 (Homeobox protein ceh-17)
- daf-11 (Receptor-type guanylate cyclase daf-11;guanylate cyclase)
- sad-1 (Serine/threonine kinase SAD-1)
- swan-1 (WD_REPEATS_REGION domain-containing protein)
- tax-2 (Cyclic nucleotide-binding domain-containing protein)
- tax-4 (Cyclic nucleotide-gated channel)
- ttx-3 (LIM/homeobox protein ttx-3)
- unc-104 (Kinesin-like protein unc-104)
- unc-51 (Serine/threonine-protein kinase unc-51)
- unc-69 (Short coiled-coil protein;Short coiled-coil protein homolog)
- unc-76 (MitMem_reg domain-containing protein;UNC-76)
